Organism: Homo sapiens
Source: miEAA, miRTarBase mature

microRNAs (67):
- hsa-miR-106a-5p
- hsa-miR-106b-5p
- hsa-miR-1251-3p
- hsa-miR-1264
- hsa-miR-15a-5p
- hsa-miR-15b-5p
- hsa-miR-16-5p
- hsa-miR-17-5p
- hsa-miR-192-5p
- hsa-miR-195-5p
- hsa-miR-20a-5p
- hsa-miR-20b-5p
- hsa-miR-21-3p
- hsa-miR-21-5p
- hsa-miR-215-5p
- hsa-miR-298
- hsa-miR-302a-3p
- hsa-miR-302b-3p
- hsa-miR-302c-3p
- hsa-miR-302d-3p
- hsa-miR-302e
- hsa-miR-3152-3p
- hsa-miR-3184-3p
- hsa-miR-3200-5p
- hsa-miR-323b-3p
- hsa-miR-372-3p
- hsa-miR-373-3p
- hsa-miR-424-5p
- hsa-miR-4251
- hsa-miR-4274
- hsa-miR-4329
- hsa-miR-4670-3p
- hsa-miR-4711-5p
- hsa-miR-4719
- hsa-miR-497-5p
- hsa-miR-5008-3p
- hsa-miR-5010-3p
- hsa-miR-510-3p
- hsa-miR-511-3p
- hsa-miR-519a-3p
- hsa-miR-519b-3p
- hsa-miR-519c-3p
- hsa-miR-519d-3p
- hsa-miR-520a-3p
- hsa-miR-520b-3p
- hsa-miR-520c-3p
- hsa-miR-520d-3p
- hsa-miR-520d-5p
- hsa-miR-520e-3p
- hsa-miR-520f-3p
- hsa-miR-524-5p
- hsa-miR-526b-3p
- hsa-miR-548az-5p
- hsa-miR-548c-3p
- hsa-miR-548n
- hsa-miR-548t-5p
- hsa-miR-577
- hsa-miR-651-3p
- hsa-miR-6737-3p
- hsa-miR-6761-5p
- hsa-miR-6838-5p
- hsa-miR-6889-3p
- hsa-miR-7112-3p
- hsa-miR-7157-3p
- hsa-miR-922
- hsa-miR-93-5p
- hsa-miR-96-3p

microRNA set: CLIP4
